autosomal recessive nonsyndromic deafness 91
Mus musculus, Alliance of Genome Resources disease annotations

An autosomal recessive nonsyndromic deafness that has material basis in mutation in the SERPINB6 gene on chromosome 6p25.

Identifier: DOID:0110536
Synonyms: autosomal recessive deafness 91; autosomal recessive nonsyndromic hearing loss 91; DFNB91; SERPINB6 autosomal recessive nonsyndromic deafness; SERPINB6-RELATED CONDITION
Parent terms: is a autosomal recessive nonsyndromic deafness
Evidence codes: IEA electronic annotation

Associated genes (5):
- Serpinb6a (serine (or cysteine) peptidase inhibitor, clade B, member 6a): implicated via orthology, IEA based on SERPINB6 (Hsa)
- Serpinb6d (serine (or cysteine) peptidase inhibitor, clade B, member 6d): implicated via orthology, IEA based on SERPINB6 (Hsa)
- Serpinb6c (serine (or cysteine) peptidase inhibitor, clade B, member 6c): implicated via orthology, IEA based on SERPINB6 (Hsa)
- Serpinb6e (serine (or cysteine) peptidase inhibitor, clade B, member 6e): implicated via orthology, IEA based on SERPINB6 (Hsa)
- Serpinb6b (serine (or cysteine) peptidase inhibitor, clade B, member 6b): implicated via orthology, IEA based on SERPINB6 (Hsa)
